Organism: Danio rerio
Source: Gene Ontology annotations
Aspect: molecular function
Evidence codes: IEA electronic annotation

Genes annotated directly (1):
- cyp39a1 (cytochrome P450 family 39 subfamily A member 1): enables, IEA

GO term: 24S-hydroxycholesterol 7-alpha-hydroxylase activity
Catalysis of the reaction: (24S)-hydroxycholesterol + O2 + reduced [NADPH-hemoprotein reductase] = (24S)-7alpha-dihydroxycholesterol + H+ + H2O + oxidized [NADPH-hemoprotein reductase].
Identifier: GO:0033782
Parent terms: is a steroid 7-alpha-hydroxylase activity; is a oxidoreductase activity, acting on paired donors, with incorporation or reduction of molecular oxygen, reduced flavin or flavoprotein as one donor, and incorporation of one atom of oxygen
